Congenital pes cavus
Homo sapiens, DisGeNET, all sources

UMLS: C0728829
Class: Congenital Abnormality

Score 0.1 to 0.3 (13):
- ERCC8 (ERCC excision repair 8, CSA ubiquitin ligase complex subunit)
- DYNC1H1 (dynein cytoplasmic 1 heavy chain 1)
- ERCC5 (ERCC excision repair 5, endonuclease)
- GJB1 (gap junction protein beta 1)
- MPZ (myelin protein zero)
- NEFL (neurofilament light chain)
- ALDH18A1 (aldehyde dehydrogenase 18 family member A1)
- FBLN5 (fibulin 5)
- ABHD12 (abhydrolase domain containing 12, lysophospholipase)
- TWNK (twinkle mtDNA helicase)
- FGD4 (FYVE, RhoGEF and PH domain containing 4)
- PTPRQ (protein tyrosine phosphatase receptor type Q)
- BIVM-ERCC5 (BIVM-ERCC5 readthrough)

Score below 0.1, mostly text-mined (6):
- PMP22 (peripheral myelin protein 22)
- ATP1A3 (ATPase Na+/K+ transporting subunit alpha 3)
- DNM2 (dynamin 2)
- FGFR1 (fibroblast growth factor receptor 1)
- CUL4B (cullin 4B)
- MTMR2 (myotubularin related protein 2)
